Organism: Danio rerio
Source: ZFIN single-gene phenotypes, by affected structure or process
Aspect: zebrafish anatomy

Genes whose perturbation gives this phenotype (4):
- nbl1 (NBL1, DAN family BMP antagonist): (morphology) WT + MO2-nbl1 ZDB-PUB-101209-20
- disp1 (dispatched RND transporter family member 1): (has extra parts of type anterior crista) disp1<tf18b/tf18b> ZDB-PUB-030304-16
- smo (smoothened, frizzled class receptor): (has extra parts of type anterior crista) smo<b641/b641> (AB) ZDB-PUB-030304-16
- chsy1 (chondroitin sulfate synthase 1): (morphology) WT + MO1-chsy1 ZDB-PUB-101209-20; (morphology) WT + MO2-chsy1 + MO4-tp53 ZDB-PUB-101209-20

Further genes annotated to more specific terms (128):
- abcb6a (ATP binding cassette subfamily B member 6 (LAN blood group) a)
- abcc4 (ATP binding cassette subfamily C member 4 (PEL blood group))
- adgrg6 (adhesion G protein-coupled receptor G6)
- ant
- ap1b1 (adaptor related protein complex 1 subunit beta 1)
- arf1 (ARF GTPase 1)
- atp1a1a.1 (ATPase Na+/K+ transporting subunit alpha 1a, tandem duplicate 1)
- atp1b2b (ATPase Na+/K+ transporting subunit beta 2b)
- atp2b1a (ATPase plasma membrane Ca2+ transporting 1a)
- bbs2 (Bardet-Biedl syndrome 2)
- camk2g1 (calcium/calmodulin dependent protein kinase II gamma 1)
- cdh2 (cadherin 2, type 1, N-cadherin (neuronal))
- cep290 (centrosomal protein 290)
- chd7 (chromodomain helicase DNA binding protein 7)
- cldn3c (claudin 3c)
- cldn7a (claudin 7a)
- cldn7b (claudin 7b)
- clrn1 (clarin 1)
- coch (coagulation factor C homolog, cochlin (Limulus polyphemus))
- cod
- cog4 (component of oligomeric golgi complex 4)
- cops5 (COP9 signalosome subunit 5)
- crb2a (crumbs cell polarity complex component 2a)
- crb2b (crumbs cell polarity complex component 2b)
- crb3a (crumbs cell polarity complex component 3a)
- creb3l2 (cAMP responsive element binding protein 3 like 2)
- ctsd (cathepsin D)
- dcdc2b (doublecortin domain containing 2B)
- dhx38 (DEAH-box helicase 38)
- dkc1 (dyskerin pseudouridine synthase 1)
- dla (deltaA)
- dlx3b (distal-less homeobox 3b)
- dzip1 (DAZ interacting zinc finger protein 1)
- emx2 (empty spiracles homeobox 2)
- erc1b (ELKS/RAB6-interacting/CAST family member 1b)
- esrrgb (estrogen related receptor gamma b)
- ext2 (exostosin glycosyltransferase 2)
- eya1 (EYA transcriptional coactivator and phosphatase 1)
- eya4 (EYA transcriptional coactivator and phosphatase 4)
- fgf3 (fibroblast growth factor 3)
- fgf8a (fibroblast growth factor 8a)
- foxi1 (forkhead box i1)
- get1 (guided entry of tail-anchored proteins factor 1)
- gfi1ab (growth factor independent 1A transcription repressor b)
- gjb8 (gap junction protein beta 8)
- glulb (glutamate-ammonia ligase (glutamine synthase) b)
- gly
- greb1l (GREB1 like retinoic acid receptor coactivator)
- grhl1 (grainyhead like transcription factor 1)
- grhl2b (grainyhead like transcription factor 2b)
- hdac6 (histone deacetylase 6)
- hhip (hedgehog interacting protein)
- hmx3a (H6 family homeobox 3a)
- hnf1ba (HNF1 homeobox Ba)
- hyd
- ift74 (intraflagellar transport 74)
- igf1ra (insulin like growth factor 1a receptor)
- igf1rb (insulin like growth factor 1b receptor)
- ildr1b (immunoglobulin like domain containing receptor 1b)
- irx1a (iroquois homeobox 1a)
- jag1b (jagged canonical Notch ligand 1b)
- kei
- kif15 (kinesin family member 15)
- kif3a (kinesin family member 3A)
- kif3b (kinesin family member 3B)
- lepa (leptin a)
- lepr (leptin receptor)
- lhfpl5a (LHFPL tetraspan subfamily member 5a)
- lit
- lmx1bb (LIM homeobox transcription factor 1, beta b)
- loxhd1b (lipoxygenase homology PLAT domains 1b)
- mcp1
- mib1 (MIB E3 ubiquitin protein ligase 1)
- mir15a-1 (microRNA 15a-1)
- mir18a (microRNA 18a)
- mko
- msrb3 (methionine sulfoxide reductase B3)
- myo6a (myosin VIa)
- ncoa3 (nuclear receptor coactivator 3)
- ndrg2 (NDRG family member 2)
- nfe2 (nuclear factor, erythroid 2)
- otog (otogelin)
- pax2a (paired box 2a)
- pax5 (paired box 5)
- pax8 (paired box 8)
- pdzd7a (PDZ domain containing 7a)
- peb
- pgk1 (phosphoglycerate kinase 1)
- phf8 (PHD finger protein 8)
- pi4kb (phosphatidylinositol 4-kinase, catalytic, beta)
- pno
- ppargc1a (peroxisome proliferator-activated receptor gamma, coactivator 1 alpha)
- prps1a (phosphoribosyl pyrophosphate synthetase 1A)
- psmc3 (proteasome 26S subunit, ATPase 3)
- ptch1 (patched 1)
- ptena (phosphatase and tensin homolog A)
- ptger4a (prostaglandin E receptor 4 (subtype EP4) a)
- ptgs1 (prostaglandin-endoperoxide synthase 1)
- ptgs2a (prostaglandin-endoperoxide synthase 2a)
- rbm24a (RNA binding motif protein 24a)
- rerea (arginine-glutamic acid dipeptide (RE) repeats a)
- ric1 (RIC1 homolog, RAB6A GEF complex partner 1)
- s1pr2 (sphingosine-1-phosphate receptor 2)
- sec23a (Sec23 homolog A, coat complex II component)
- sec24d (SEC24 homolog D, COPII coat complex component)
- slc12a2 (solute carrier family 12 member 2)
- slc26a2 (solute carrier family 26 member 2)
- smpx (small muscle protein X-linked)
- sox10 (SRY-box transcription factor 10)
- sox2 (SRY-box transcription factor 2)
- sparc (secreted protein, acidic, cysteine-rich (osteonectin))
- stn
- sufu (suppressor of fused homolog (Drosophila))
- sumf1 (sulfatase modifying factor 1)
- supt6h (SPT6 homolog, histone chaperone and transcription elongation factor)
- tbx1 (T-box transcription factor 1)
- tecta (tectorin alpha)
- ter
- tmie (transmembrane inner ear)
- tomt (transmembrane O-methyltransferase)
- trmu (tRNA 5-methylaminomethyl-2-thiouridylate methyltransferase)
- ttll3 (tubulin tyrosine ligase-like family, member 3)
- ugdh (UDP-glucose 6-dehydrogenase)
- vdrb (vitamin D receptor b)
- wars1 (tryptophanyl-tRNA synthetase 1)
- wdr31 (WD repeat domain 31)
- wls (Wnt ligand secretion mediator)
- zhi

Phenotype: pars superior ear
The dorsal part of the ear. Comprises the three semicircular canals, which connect to the utricle.
Identifier: ZFA:0005409
Parent terms: is a anatomical entity; is a anatomical cluster; part of inner ear
Child terms with annotated genes: semicircular canal (105); utricle (44)
